microRNA set: positive regulation of interferon-gamma biosynthetic process
Species: Homo sapiens
Database: miEAA, miRPathDB GO Biological process mature

microRNAs (4):
hsa-miR-29a-3p, hsa-miR-29b-3p, hsa-miR-6871-3p, hsa-miR-758-3p
